GOBP_T_HELPER_CELL_DIFFERENTIATION
Mus musculus, MSigDB 2026.2.Mm, GO biological process

T-helper cell differentiation

Exact source: GO:0042093

Members (93):
Nlrp3 Ccr7 Brd4 Il18 Loxl3 Rara Stat5a Gadd45g Myb Lgals1 Entpd7 Zfp35 Irf1 Brd2 Nfkbiz Jak3 Stat3 Ccl19 Relb Il18r1 Rc3h2 Irf4 Opa1 Spn Rc3h1
Hmgb1 Il4 Il12rb2 Stat6 Shb Ifitm3 Ascl2 Rorc Atp7a Gpr65 Rora Il12rb1 Il27 Lef1 Il6 Socs5 Ripk2 Il21 Prkcz Bcl3 Zbtb7b Il10 Malt1 Stat4 Il12b
Il6ra Gpr183 Slamf6 Tmem98 Nfkbid Pik3r1 Il4ra Tbx21 Ccr2 Icosl Tnfsf18 Men1 Batf Smad7 Bcl6 Tbk1 Foxp3 Jak2 Foxp1 Otud5 Il23a Ep300 Tgfb1 Mir326 Ly9
Cd69 Mir301 Il12a Kmt2a Gata3 Pdp2 Sema4a Tnfsf4 Ptger4 Icos Anxa1 Mtor Hlx Il2 Pf4 Cracr2a Zc3h12a Ifitm2
